artery morphogenesis
Canis lupus familiaris, Gene Ontology annotations

The process in which the anatomical structures of arterial blood vessels are generated and organized. Arteries are blood vessels that transport blood from the heart to the body and its organs.

Identifier: GO:0048844
Synonyms: arterial morphogenesis; arteriogenesis
Parent terms: is a blood vessel morphogenesis; part of artery development
Child terms with annotated genes: aorta morphogenesis (15); coronary artery morphogenesis (1); pulmonary artery morphogenesis (3); renal artery morphogenesis (1); pharyngeal arch artery morphogenesis (8); ductus arteriosus closure (3)
Aspect: biological process
Evidence codes: IEA electronic annotation

Genes annotated directly: involved in, IEA (8):
TGFBR2, ENG, STRA6, SMAD7, ANGPTL3, CHRD, GJA5, HOXA1

Further genes annotated to more specific terms (22):
BMP4 BMPR1A BMPR2 DLL4 EDN1 EDNRA EFEMP2 FOXF1 FOXH1 HEY2 JAG1 LOC609612 MYLK NOG NOTCH1 PDGFRB PKD2 PROX1 SOX4 TBX2 TFAP2B TGFB2
